Organism: Homo sapiens
Source: Harmonizome dataset CCLE Cell Line Gene CNV Profiles
Set type: cell line
Association: gene-cell line associations by copy number variation of gene across cell lines
Measurement: copy number variation by microarray

High copy number (926):
PPARD, HAT1, DLX2, DLX1, MIR5690, SLC26A8, SRPK1, FKBP5, LOC285847, CLPSL1, CLPSL2, ANKS1A, LHFPL5, DYNC1I2, FANCE, SLC25A12, CT45A1, PDK1, ARMC12, ZNF76, DEF6, TULP1, METAP1D, TEAD3, TCP11,
SCUBE3, ITGA6, RPL10A, CLPS, RAPGEF4-AS1, RAPGEF4, CDCA7, MAP3K20-AS1, MAP3K20, DUT, LINC00353, LINC00433, OR4F15, OR4F6, LINC00559, MIR622, TNFRSF21, ADGRF1, TMC3, STARD5, IL16, MIR4514, MESD, TLNRD1, CFAP161,
CTXN2, SLC12A1, NDUFAF4P1, COPS2, MIR4716, SECISBP2L, FBN1, GALK2, LINC01432, RUNX2, ADGRF4, OPN5, CD2AP, MIR549A, ENPP4, SLC25A27, ANKRD66, TDRD6, PLA2G7, MEP1A, ABHD17C, ARNT2, BNIP5, PNPLA1, KCTD20,
STK38, ETV7, PXT1, MAPK14, BRPF3, MAPK13, MIR3925, SRSF3, CDKN1A, MYEF2, SLC24A5, EID1, SHC4, CEP152, LINC00410, ADGRF5, GTPBP2, VEGFA, LINC01512, LINC03040, CAPN11, TMEM63B, SLC35B2, HSP90AB1, MIR4647,
NFKBIE, TMEM151B, MRPL14, DRC5, CLIC5, LINC00379, MIR92A1, MIR17HG, MIR18A, MIR19B1, MIR17, MIR19A, MIR20A, PTCHD4, ADGRF2P, POLH, CEMIP, SHLD2P3, RCAN2, ENPP5, CYP39A1, MRPS18A, RSPH9, MAD2L1BP, RHAG,
PGK2, CRISP2, CRISP3, DEFB114, DEFB112, DEFB113, DEFB110, CPNE5, RAB44, C6orf89, PPIL1, LINC00656, THBD, SSTR4, CD93, FOXA2, LINC00261, LOC284788, AARS2, MIR4642, SPATS1, SLC29A1, MIR586, COMMD6, DLK2,
LRRC73, TJAP1, POLR1C, YIPF3, XPO5, ZNF318, SLC22A7, CRIP3, TTBK1, ABCC10, PRAMEF11, CDC5L, C6orf141, DEFB133, CRISP1, MIR4462, TBC1D22B, MDGA1, PIM1, CMTR1, CCDC167, MTCH1, PI16, GLDN, DCAF13P3,
AP4E1, MIR1266, BCL2L10, GNB5, HDC, SLC27A2, USP8, GABPB1-IT1, GABPB1-AS1, MIR4712, GABPB1, DNPH1, SRF, CUL9, ONECUT1, OTOGL, FAM90A2P, FGD2, RNF8, FAM227B, FGF7, DTWD1, TMOD3, LEO1, SCG3,
TMOD2, LYSMD2, DMXL2, TIPE3, MIR4713, CYP19A1, MYO5C, MAPK6, ARPP19, ATOSA, GNMT, RRP36, CNPY3, CUL7, MRPL2, KLHDC3, MEA1, PEX6, PPP2R5D, PTCRA, ATP8B4, USP50, SPPL2A, TRPM7, PTK7,
KLC4, TMEM217, PDXDC1, MYO5A, NCAM2, GLYATL3, TMCO5A, SUPT3H, ZFAND3, USP17L7, USP17L2, FAM66D, PAG1, PLCB4, SAYSD1, KCNK5, KCNK16, KCNK17, DNAH8, GLP1R, LOC100131047, GLO1, MMUT, LRFN2, ADCY10P1,
UNC5CL, NFYA, LINC00951, OARD1, TREML1, TSPO2, APOBEC2, TDRG1, DEFB130A, LOC100133267, BTBD9, RPL7L1, PEX39, CENPQ, KIF6, TREM2, ATP6V0CP3, TBCC, PRPH2, BICRAL, MINDY2, HSP90AB4P, TREML4, NCR2, TREML3P,
TREML5P, MIR4641, TREM1, TREML2, FOXP4, MDFI, HNRNPCL2, SLTM, TEX9, ZNF280D, MNS1, FAM81A, MEIS2, UBR2, DAAM2, MOCS1, ALDH1A2, PGC, TFEB, AQP9, ISL2, RNF111, LOC145783, GPR39, MIR2116,
LDHAL6B, TYRO3P, NRG4, FBXO22-AS1, FBXO22, CIMAP1C, MIR4313, DNM1P35, CCNB2, MIR1272, RBPMS2, PLEKHO2, PIF1, IDH3A, LOC91450, SH2D7, CIB2, LOC645752, PRICKLE4, TOMM6, FRS3, ADAM10, MYO1E, SATB2-AS1, MAIP1, TYW5,
C2orf69, FTCDNL1, TSPAN3, IGDCC3, PDCD7, KBTBD13, UBAP1L, CLPX, SPG21, ANKDD1A, CILP, C2CD4A, TMEM266, TRIP4, OAZ2, PCLAF, TBC1D2B, ZNF609, MTFMT, RASL12, SLC51B, ETFA, ACSBG1, RSL24D1, POLR2M,
TRERF1, SATB2, HYKK, CHRNA5, LOC253044, IREB2, TCF12, PSMA4, LINGO1, LINC00597, C2CD4B, SKIC8, DNAJA4, PRAMEF10, PRAMEF4, PSTPIP1, RFX7, IGDCC4, PARP16, MAN2C1, NEIL1, MIR631, COMMD4, GOLGA6D, GOLGA6C,
PRMT2IP, MRPS10, GUCA1B, LINC00926, GOLGA6A, SNX33, CSPG4, LIPC, MYZAP, GCOM1, GGTLC1, USP49, BYSL, MED20, CRABP1, SNORD18C, SNORD16, SNORD18B, SNORD18A, RPL4, MGC15885, CHRNB4, CHRNA3, RAB11A, MIR628,
SIRPA, PDYN, CCDC150, LOC100130452, ST20-AS1, MTHFS, ST20-MTHFS, ST20, SIRPG, TFAP2B, TFAP2D, LOC100289473, LOC145837, TLE3, MIR629, MIR190A, LINC00593, PGAP1, MORF4L1, CTSH, ADAMTS7, MIR184, C2orf66, MINAR1, PIERCE2,
RCN2, TMED3, VPS13C, DEFB132, DEFB129, CCND3, GUCA1A, C6orf132, TAF8, STK35, TRIB3, ZCCHC3, SOX12, UBE2Q2, MIR4311, LOC283731, IMP3, CGNL1, UBL7-DT, UBL7, MIR4511, PPCDC, SCAMP5, NEDD4, CST2,
SIRPD, ISLR2, ISLR, STRA6, CST5, LACTB, RPS27L, RPLP1, KIF23, SNAPC5, SCARNA14, EWSAT1, DIS3L, DEFB128, TIPIN, DEFB126, DNAAF4, STK17B, DEFB127, PIGB, SNRPB, TGM6, SNORD119, GTF3C3, TGM3,
SIN3A, BCL2A1, LINC00927, TLN2, SNUPN, LINC01433, PRNP, ADRA1D, NRSN2, SLC52A3, INTS14, RASGRF1, APH1B, SLC4A11, ITPA, CA12, PTPN9, PPIB, SNX22, ANKRD34C, LOC646938, SNX1, MAP2K1, HMG20A, PRNT,
PRND, TCF15, CSNK2A1, SRXN1, PCED1A, TMEM239, CPXM1, C20orf141, EBF4, CCPG1, VPS16, CST1, PTPRA, TBC1D20, C20orf202, TMEM74B, USP3-AS1, FBXL22, CST9L, DPP8, RBCK1, SEMA7A, LOC729739, CYP11A1, MIR4312,
ANP32A-IT1, FKBP1A, FKBP1A-SDCBP2, SDCBP2-AS1, SDCBP2, SNPH, NSFL1C, CORO2B, SIRPB2, EDC3, CLK3, SLC24A1, PAQR5, DENND4A, ARID3B, SCAMP2, MPI, FAM219B, RPP25, COX5A, RAB8B, TPM1, CCDC33, HCN4, ZNF343,
SNORD56, SNORD57, SNORA51, MIR1292, SNORD86, SNORD110, NOP56, C15orf61, IQCH-AS1, IDH3B, SMAD6, IQCH, LCTL, ZWILCH, DNAH7, RAB27A, DNAAF4-CCPG1, FEM1B, HEXA-AS1, ITGA11, LARP6, THAP10, PSMF1, SLC23A2, RASSF2,
TMC2, SMOX, MIR103A2, MIR103B2, SPEF1, CDC25B, CENPB, FAM110A, ADAM33, GFRA4, ATRN, SIGLEC1, ANGPT4, MOB4, HSPE1, HSPD1, HSPE1-MOB4, COQ10B, SF3B1, MARS2, LZTS3, DDRGK1, FASTKD5, AVP, UBOX5-AS1,
UBOX5, OXT, MRPS26, GNRH2, DNAAF9, AP5S1, CIAO2A, MEGF11, PCNA, PCNA-AS1, TMEM230, CSNK1G1, WDR72, LOC643406, LINC00658, CSTL1, CST9, CST3, CST11, LINC00654, PYGO1, CST4, SPESP1, CST13P, LOC729911,
DAPK2, PRTG, MAVS, AAGAB, ANP32A, NEO1, RAD21L1, CYP1A1, CYP1A2, CPLX3, LMAN1L, ULK3, CSK, MIR4513, USP3, SMAD3, ZFAND6, FAH, PDRG1, SLC39A10, GLCE, CALML4, HECW2, FHIT, ADISSP,
HSPA12B, RPS16P5, TMEM202, REC114, NPTN, RFTN2, INSYN1, CD276, TBC1D21, HEXA, PANK2, GZF1, NAPB, NXT1, RNF24, PROKR2, PEAK1, SFMBT1, SCRT2, C20orf96, MIR630, RAF1, ADPGK-AS1, HIGD2B, STOML1,
BMP2, ARIH1, GPCPD1, CLN6, SKOR1, HERC1, MIR5685, ELOVL5, TTLL9, LOXL1, LOXL1-AS1, MLIP-IT1, CHGB, LRRN4, TRMT6, FERMT1, CRLS1, MCM8, CST8, SHLD1, BOLL, CELF6, RSPO4, STAT1, PIAS1,
PKM, PARP6, PLCL1, GOLGA6B, ANKRD44, CDS2, DUSP15, UNC13C, SENP8, FOXS1, MYLK2, CCDC88A, BBS4, ADPGK, GRAMD2A, NABP1, MAP2K5, FBXO9, CILK1, GSTA3, GSTA4, NR2E3, COX4I2, GSTA7P, DEFB125,
NEMP2, KLHL31, TPX2, STAT4, BCL2L1, GLS, MFSD6, LOC649330, HNRNPCL1, LRRC49, INPP1, CT62, GSTA5, GCM1, GSTA1, LRRC1, CAB39L, CAVIN2, ANKAR, MLNR, PCGEM1, SETDB2, CDADC1, EFHC1, PAQR8,
TRAM2, LOC730101, TMEM14A, CCDC70, MIR4703, HACD3, FNDC3A, ACTR3BP5, ST13P4, TMEM272, DHRS12, WDFY2, NUDT15, SACK1B, SPRYD7, SUCLA2, EBPL, KPNA3, MYO1B, RCBTB1, PHF11, GCLC, AGBL1, ITM2B, OSGEPL1,
ASNSD1, ORMDL1, SLC40A1, LINC00999, RB1-DT, PMS1, TMEFF2, NAB1, IL17A, MIR133B, MIR206, IL17F, MCM3, CTAGE10P, DLEU7, DLEU7-AS1, RNASEH2B-AS1, ARL11, MIR3613, DLEU1, KCNRG, TRIM13, DEFA3, HIBCH, CHRNA1,
MED4, MED4-AS1, MIR16-1, MIR15A, UACA, ERICH6B, SIAH3, CBY2, LINC00563, FAM124A, LCP1, RUBCNL, RNU6-66P, SERPINE3, MIR5693, VPS36, CKAP2, THSD1, HTR2A, AKAP19, CPB2-AS1, CPB2, CWC22, WIPF1, TPT1,
SNORA31, KCTD4, SLC25A30, LINC00330, LINC00462, RCBTB2, SAXO2, TPT1-AS1, TINAG, ALG11, UTP14C, WDR75, MEX3B, MIR4437, DEFT1P, DEFT1P2, RNASEH2B, DNM1P41, INTS6, COG3, ATP7B, BNIP2, ZC3H13, GCNT3, DLEU2,
GTF2A2, PRAMEF2, MIR1258, ATP5MC3, MIR933, GPR155, GTF2F2, MIR4515, TM6SF1, GPALPP1, CYSLTR2, LPAR6, MSTN, EFL1, GOLGA6L4, NUFIP1, LOC440300, MRPS31P5, GOLGA2P7, COL3A1, MIR1245B, MIR3606, MIR1245A, PKHD1, NEUROD1,
ITGA4, ESD, CHN1, GUCY1B2, PML, NUP35, DUSP19, PPP1R1C, LNPK, DIRC1, LINC01305, CIRSR, SCRN3, SP9, C15orf40, RAMAC, BTBD1, ITPRID2, NEK3, SP3, NEK5, EVX2, DNAJC10, FRZB, ATF2,
SEPTIN7P9, CPEB1, LOC283692, LOC338963, AP3B2, LOC283693, WHAMM, SCARNA15, FSD2, FKBP7, PJVK, PRKRA, TTN, TTN-AS1, CCDC141, NCKAP1, PDE1A, ZNF33A, HOXD13, ITPR1, ARNT, LINC01116, MIR1246, OLA1, MIR3129

Low copy number (254):
TSPOAP1 CSF2 ENGASE MPO P4HA2 SNHG20 IL3 HDAC4 MIR4269 PDLIM4 SNHG3 SCARNA16 RCC1 MIR2467 LGALS3BP C1QTNF1-AS1 TIMP2 CEP295NL TMC8 IL40 SOCS3 TMC6 C1QTNF1 TK1 TMEM235
FLJ45079 SYNGR2 TNRC6C BIRC5 USP36 AFMID CANT1 MIR4316 ARFGAP3 LOC100507351 ACSL6 PACSIN2 TTLL1 RAPGEF6 CYTH1 MCAT BIK TSPO ZNF397 ZSCAN30 FNIP1 TMEM14EP RBL1 GTSE1-DT PKDREJ
CDPF1 TTC38 GTSE1 TRMU PPARA ATP5F1EP2 PNPLA3 PARVG TTLL12 EFCAB6-AS1 LINC00229 LINC00207 RTL6 NUP50-DT MIR1249 KIAA0930 UPK3A PGS1 ZEB1 LOC643339 MIR4762 WNT7B PRR34 MIR3619 PRR34-AS1
LINC00899 LOC730668 MIR4763 MIRLET7A3 MIRLET7B MPPED1 SAMM50 PNPLA5 RIBC2 SMC1B LOC100129138 CYP2C19 LINC00898 MBNL1 RNPEPL1 MIR149 PP14571 LOC150935 CYP2C9 CYP2C18 MIR3201 PRELID2 REG3G ISOC1 MIR4633
MIR4460 MINAR2 NUP50 LOC284933 MIR3936HG MIR3936 SLC22A4 IL13 IL5 RAD50 SIRAL2 HDLBP PDCD1 RTP5 ATG4B THAP4 BOK SEPTIN2 STK25 ADCY2 LOC90834 ZBED4 MIRLET7BHG MAB21L4 AGXT
LOC200772 BRD1 CERK GRAMD4 CAPN10 DUSP28 GPR35 OR6B2 PRR21 OR6B3 MIR4535 SLC27A6 ADAMTS19 ANXA6 NLGN1 HSPA4 ZCCHC10 LEAP2 GDF9 SOWAHA UQCRQ SHROOM1 IL4 SEPTIN8 CCNI2
IRF1 ANO7 GAL3ST2 D2HGDH NEU4 LYRM7 HINT1 SEC14L1 MGAT5B PARVB SULT4A1 ATXN10 GPC1 MIR4786 COPS9 NDUFA10 CARINH ARHGAP8 MRPL19 CTXN3 KIF3A MORC1 AFF4 SAMHD1 SLC22A5
PPP1R7 ING5 DTYMK MTERF4 ERBB2 ATXN2 SHISAL1 PHAX FBLN1 SPMIP10 KIF1A FBN2 PHF21B CELSR1 DNAH17 C1orf94 CDC42SE2 OTOS AQP12B AQP12A ANKMY1 KLF7 CHSY3 SLC12A2 SLC12A2-DT
RNF168 UBXN7 SMCO1 NRROS WDR53 CEP19 PIGX FBXO45 FARP2 SLC51A PRR35 SCUBE1 INPP5A EFCAB6 BABAM2 LMNB1 PCYT1A TM4SF19-DYNLT2B TM4SF19 DYNLT2B ZDHHC19 MIR5587 LINC00235 CAPN15 MIR3176
LINC00885 CR1L TENM2 PASK CD226 RAB11FIP3 MYO9A SEPTIN9 BOK-AS1 SYK CTNND2 PRR5 NME7 FAM153A SNED1 TBC1D22A MIR3667HG AMY2A GGT8P JARID2 SORCS3 GUSBP1 XYLT1 TP53 NBDY
TAFA5 MSRA GBE1 LINC00320

Set: U937
